Mammary gland development pathway - Pregnancy and lactation (Stage 3 of 4)
Homo sapiens, miEAA, miRPathDB WikiPathways mature

microRNAs (62):
hsa-let-7c-5p hsa-miR-106a-5p hsa-miR-106b-5p hsa-miR-125a-5p hsa-miR-125b-5p hsa-miR-1279 hsa-miR-1293 hsa-miR-1299 hsa-miR-133a-3p hsa-miR-133a-5p hsa-miR-133b hsa-miR-135a-5p hsa-miR-138-1-3p hsa-miR-138-5p hsa-miR-145-5p hsa-miR-146a-5p hsa-miR-146b-5p hsa-miR-155-5p hsa-miR-184 hsa-miR-18a-5p hsa-miR-193a-3p hsa-miR-193a-5p hsa-miR-197-5p hsa-miR-199a-5p hsa-miR-19a-3p
hsa-miR-19b-1-5p hsa-miR-205-5p hsa-miR-206 hsa-miR-2116-5p hsa-miR-219a-2-3p hsa-miR-22-3p hsa-miR-23a-3p hsa-miR-2861 hsa-miR-3132 hsa-miR-323b-3p hsa-miR-326 hsa-miR-34a-3p hsa-miR-34a-5p hsa-miR-34b-3p hsa-miR-34b-5p hsa-miR-34c-5p hsa-miR-3688-5p hsa-miR-378a-3p hsa-miR-3973 hsa-miR-4422 hsa-miR-4483 hsa-miR-4691-3p hsa-miR-491-3p hsa-miR-494-3p hsa-miR-518c-5p
hsa-miR-556-5p hsa-miR-5701 hsa-miR-593-5p hsa-miR-6081 hsa-miR-6720-3p hsa-miR-6726-3p hsa-miR-6835-5p hsa-miR-6873-5p hsa-miR-7-5p hsa-miR-7845-5p hsa-miR-889-5p hsa-miR-892b
